Organism: Drosophila melanogaster
Source: Alliance of Genome Resources disease annotations
Evidence codes: IEA electronic annotation

Associated genes (7):
- Ccn (Ccn): marker via orthology, IEA based on Ccn2 (Rno)
- Cdk2 (Cyclin-dependent kinase 2): implicated via orthology, IEA based on Cdk2 (Rno)
- CG6867 (uncharacterized protein): marker via orthology, IEA based on Myoc (Rno)
- dap (dacapo): marker via orthology, IEA based on Cdkn1b (Rno)
- Hasp (Hig-anchoring scaffold protein): implicated via orthology, IEA based on Cfh (Mmu)
- nej (nejire): implicated via orthology, IEA based on Ep300 (Rno)
- SPARC (Secreted protein, acidic, cysteine-rich): marker via orthology, IEA based on Sparc (Rno)

Further genes annotated to more specific terms (2):
Dgkepsilon, Sox15

Disease: membranoproliferative glomerulonephritis
Chronic glomerulonephritis characterized histologically by proliferation of MESANGIAL CELLS, increase in the MESANGIAL EXTRACELLULAR MATRIX, and a thickening of the glomerular capillary walls. This may appear as a primary disorder or secondary to other diseases including infections and autoimmune disease SYSTEMIC LUPUS ERYTHEMATOSUS. Various subtypes are classified by their abnormal ultrastructures and immune deposits. Hypocomplementemia is a characteristic feature of all types of MPGN.
Identifier: DOID:2920
Synonyms: chronic glomerulonephritis, lobular; Dense Deposit Disease; Hypocomplementemic Glomerulonephritis; lobular glomerulonephritis; Membranoproliferative Glomerulonephritis, Type I; Mesangiocapillary Glomerulonephritis
Parent terms: is a immune system disease; is a Chronic Mesangial Proliferative Glomerulonephritis
Child terms with annotated genes: nephrotic syndrome type 7 (1); hypotrichosis-lymphedema-telangiectasia-renal defect syndrome (1)
